telomerase inhibitor activity
Xenopus tropicalis, Gene Ontology annotations

Binds to and stops, prevents or reduces the activity of telomerase.

Identifier: GO:0010521
Parent terms: is a enzyme inhibitor activity
Aspect: molecular function
Evidence codes: IBA biological aspect of ancestor

Genes annotated directly (3):
- pinx1 (PIN2 (TERF1) interacting telomerase inhibitor 1): enables, IBA
- pot1 (protection of telomeres 1): enables, IBA
- ten1 (TEN1 CST complex subunit): enables, IBA
